# TG(14:0/22:5(4Z,7Z,10Z,13Z,16Z)/20:2n6)

Organism: Homo sapiens
Source: Harmonizome dataset HMDB Metabolites of Enzymes
Set type: metabolite
Association: protein-metabolite associations by manual literature curation
Measurement: association by literature curation

Genes (34):
APOA1, APOA4, APOA5, APOB, APOC3, APOE, CD36, CEL, CES1, CETP, CPT1A, CPT1B, CPT2, DGAT1, DGAT2, LIPA, LIPC, LIPE, LIPF, LIPG, LPL, MGLL, MOGAT1, MOGAT2, MOGAT3,
MTTP, P4HB, PLB1, PNLIP, PNLIPRP1, PNLIPRP2, PNPLA3, PNPLA4, SLC27A1

Link: http://www.hmdb.ca/metabolites/HMDB42738
